# Stage 0 Cutaneous Melanoma AJCC v6 and v7

Organism: Homo sapiens
Source: DisGeNET, all sources
Class: Neoplastic Process

Score below 0.1, mostly text-mined (18):
- CDKN2A (cyclin dependent kinase inhibitor 2A)
- MLANA (melan-A)
- SOX10 (SRY-box transcription factor 10)
- RTL1 (retrotransposon Gag like 1)
- CCND1 (cyclin D1)
- BRAF (B-Raf proto-oncogene, serine/threonine kinase)
- CCN2 (cellular communication network factor 2)
- IL10 (interleukin 10)
- MDM2 (MDM2 proto-oncogene)
- MITF (melanocyte inducing transcription factor)
- NRAS (NRAS proto-oncogene, GTPase)
- OGG1 (8-oxoguanine DNA glycosylase)
- PTEN (phosphatase and tensin homolog)
- TP53 (tumor protein p53)
- NES (nestin)
- P2RY12 (purinergic receptor P2Y12)
- MIR211 (microRNA 211)
- H3P10 (H3 histone pseudogene 10)

UMLS: C4520764
